Drugs and their targets in the Therapeutic Target Database (DSigDB)
Organism: Homo sapiens

Imidazolylmethyleneindane 9b: inhibitor of CYP11B1
5-Naphthalen-2-yl-1H-imidazole: inhibitor of CYP11B1
4-(6-methoxy-3,4-dihydronaphthalen-2-yl)pyridine: inhibitor of CYP11B1
CHEMBL610501: inhibitor of CYP11B1
SureCN4221374: inhibitor of CYP11B1
CHEMBL284827: inhibitor of CYP11B1
CHEMBL453169: inhibitor of CYP11B1, CYP2D6
UNII-5YL4IQ1078: drug s of CYP11B2
CHEMBL501198: inhibitor of CYP17A1
CHEMBL499882: inhibitor of CYP17A1
426219-53-6: drug s of CYP17A1
CHEMBL214932: inhibitor of CYP17A1
CHEMBL449343: inhibitor of CYP17A1
CHEMBL307160: inhibitor of CYP17A1
CHEMBL443865: inhibitor of CYP17A1
CHEMBL551253: inhibitor of CYP17A1
CHEMBL1172883: inhibitor of CYP17A1
CHEMBL213493: inhibitor of CYP17A1
CHEMBL403475: inhibitor of CYP17A1
CHEMBL379290: inhibitor of CYP17A1
CHEMBL565098: inhibitor of CYP17A1
CHEMBL273191: inhibitor of CYP17A1
CHEMBL380271: inhibitor of CYP17A1
CHEMBL210125: inhibitor of CYP17A1
progesterone: inhibitor of CYP17A1; drug s of CYP17A1
CHEMBL1214738: inhibitor of CYP17A1
CHEMBL1173261: inhibitor of CYP17A1
CHEMBL215320: inhibitor of CYP17A1
CHEMBL502542: inhibitor of CYP17A1
CHEMBL112074: inhibitor of CYP17A1
1-(4-Nitrobenzyl)-1H-imidazole: inhibitor of CYP17A1
CHEMBL497499: inhibitor of CYP17A1
SureCN4221244: inhibitor of CYP17A1
CHEMBL379436: inhibitor of CYP17A1
CHEMBL373588: inhibitor of CYP17A1
CHEMBL500680: inhibitor of CYP17A1
CHEMBL446946: inhibitor of CYP17A1
CHEMBL496257: inhibitor of CYP17A1
CHEMBL78322: inhibitor of CYP17A1
CHEMBL1215663: inhibitor of CYP17A1
